glycosylphosphatidylinositol-N-acetylglucosaminyltransferase (GPI-GnT) complex
Candida parapsilosis CDC317, Gene Ontology annotations

An enzyme complex that catalyzes the transfer of GlcNAc from UDP-GlcNAc to an acceptor phosphatidylinositol, the first step in the production of GPI anchors for cell surface proteins. The complex contains PIG-A, PIG-C, PIG-H, PIG-Q, PIG-P, and DPM2 in human, and Eri1p, Gpi1p, Gpi2p, Gpi15p, Gpi19p, and Spt14p in budding yeast.

Identifier: GO:0000506
Synonyms: GPI-GlcNAc transferase complex; GPI-GnT complex; GPI-N-acetylglucosaminyltransferase complex
Parent terms: is a membrane protein complex; is a endoplasmic reticulum protein-containing complex; is a transferase complex; part of endoplasmic reticulum membrane
Aspect: cellular component
Evidence codes: IEA electronic annotation

Genes annotated directly (2):
- SPT14 (phosphatidylinositol N-acetylglucosaminyltransferase): part of, IEA
- CPAR2_802970 (phosphatidylinositol N-acetylglucosaminyltransferase): part of, IEA
